Organism: Homo sapiens
Source: Harmonizome dataset Sanger Dependency Map Cancer Cell Line Proteomics
Set type: cell line
Association: gene-cell line associations by differential expression of genes across cell lines
Measurement: protein expression by mass spectrometry

Higher abundance (99):
- ABHD11 (abhydrolase domain containing 11)
- ACBD3 (acyl-CoA binding domain containing 3)
- ACP2 (acid phosphatase 2, lysosomal)
- ADIRF (adipogenesis regulatory factor)
- ALDH4A1 (aldehyde dehydrogenase 4 family member A1)
- ALDH6A1 (aldehyde dehydrogenase 6 family member A1)
- ALDH9A1 (aldehyde dehydrogenase 9 family member A1)
- AP1B1 (adaptor related protein complex 1 subunit beta 1)
- AP1S1 (adaptor related protein complex 1 subunit sigma 1)
- ARRB1 (arrestin beta 1)
- BET1L (Bet1 golgi vesicular membrane trafficking protein like)
- BPIFB1 (BPI fold containing family B member 1)
- CANT1 (calcium activated nucleotidase 1)
- CCDC6 (coiled-coil domain containing 6)
- CDC20 (cell division cycle 20)
- CDC42BPA (CDC42 binding protein kinase alpha)
- CLMN (calmin)
- CLTA (clathrin light chain A)
- COMT (catechol-O-methyltransferase)
- CPT1A (carnitine palmitoyltransferase 1A)
- CST3 (cystatin C)
- CTSD (cathepsin D)
- DECR1 (2,4-dienoyl-CoA reductase 1)
- DHTKD1 (dehydrogenase E1 and transketolase domain containing 1)
- DHX38 (DEAH-box helicase 38)
- ECHS1 (enoyl-CoA hydratase, short chain 1)
- EPSTI1 (epithelial stromal interaction 1)
- FAM174B (family with sequence similarity 174 member B)
- FASN (fatty acid synthase)
- FERMT2 (FERM domain containing kindlin 2)
- FMNL1 (formin like 1)
- GCHFR (GTP cyclohydrolase I feedback regulator)
- GLRX5 (glutaredoxin 5)
- GLT8D1 (glycosyltransferase 8 domain containing 1)
- GLUD1 (glutamate dehydrogenase 1)
- GOLGA5 (golgin A5)
- GOLGB1 (golgin B1)
- GOLM1 (golgi membrane protein 1)
- GORASP2 (golgi reassembly stacking protein 2)
- HEBP2 (heme binding protein 2)
- HID1 (HID1 domain containing)
- HMGN1 (high mobility group nucleosome binding domain 1)
- IARS2 (isoleucyl-tRNA synthetase 2, mitochondrial)
- IDH2 (isocitrate dehydrogenase (NADP(+)) 2)
- IPO11 (importin 11)
- ISCA2 (iron-sulfur cluster assembly 2)
- ITFG1 (integrin alpha FG-GAP repeat containing 1)
- KIF13B (kinesin family member 13B)
- LACTB (lactamase beta)
- LAMTOR2 (late endosomal/lysosomal adaptor, MAPK and MTOR activator 2)
- LAMTOR5 (late endosomal/lysosomal adaptor, MAPK and MTOR activator 5)
- LRBA (LPS responsive beige-like anchor protein)
- MAVS (mitochondrial antiviral signaling protein)
- MIA3 (MIA SH3 domain ER export factor 3)
- MSRB2 (methionine sulfoxide reductase B2)
- MUC1 (mucin 1, cell surface associated)
- NDUFAB1 (NADH:ubiquinone oxidoreductase subunit AB1)
- NENF (neudesin neurotrophic factor)
- NT5C2 (5'-nucleotidase, cytosolic II)
- NUCB2 (nucleobindin 2)
- NVL (nuclear VCP like)
- PDXDC1 (pyridoxal dependent decarboxylase domain containing 1)
- POLD1 (DNA polymerase delta 1, catalytic subunit)
- POU6F2 (POU class 6 homeobox 2)
- PPDPF (pancreatic progenitor cell differentiation and proliferation factor)
- PPP1R3D (protein phosphatase 1 regulatory subunit 3D)
- PPP6R3 (protein phosphatase 6 regulatory subunit 3)
- RAB1B (RAB1B, member RAS oncogene family)
- RAB3D (RAB3D, member RAS oncogene family)
- RAB6A (RAB6A, member RAS oncogene family)
- RANGRF (RAN guanine nucleotide release factor)
- RMDN3 (regulator of microtubule dynamics 3)
- RNY3P9 (RNY3 pseudogene 9)
- SCAMP4 (secretory carrier membrane protein 4)
- SCCPDH (saccharopine dehydrogenase (putative))
- SCOC (short coiled-coil protein)
- SEC13 (SEC13 homolog, nuclear pore and COPII component)
- SEC16A (SEC16 homolog A, endoplasmic reticulum export factor)
- SLC25A1 (solute carrier family 25 member 1)
- SNCG (synuclein gamma)
- SPRR3 (small proline rich protein 3)
- SSH3 (slingshot protein phosphatase 3)
- SYPL1 (synaptophysin like 1)
- TCF12 (transcription factor 12)
- TGFBR2 (transforming growth factor beta receptor 2)
- THEM6 (thioesterase superfamily member 6)
- TIMM10 (translocase of inner mitochondrial membrane 10)
- TIMM9 (translocase of inner mitochondrial membrane 9)
- TMED2 (transmembrane p24 trafficking protein 2)
- TMED3 (transmembrane p24 trafficking protein 3)
- TMED4 (transmembrane p24 trafficking protein 4)
- TMEM205 (transmembrane protein 205)
- TMEM63A (transmembrane protein 63A)
- TMF1 (TATA element modulatory factor 1)
- TOR2A (torsin family 2 member A)
- TSTD1 (thiosulfate sulfurtransferase like domain containing 1)
- TTC9 (tetratricopeptide repeat domain 9)
- VTI1B (vesicle transport through interaction with t-SNAREs 1B)
- ZBTB7A (zinc finger and BTB domain containing 7A)

Lower abundance (98):
NIFK, CCDC86, C1D, THOC1, POLR1E, ZNF593, RPL7L1, GRAMD1C, KIAA1549, ARID5B, GNL3L, RRP1, PLEKHM1, AKAP12, AGPAT2, RPL37, ECI2, XRN1, CDK5R2, DDX10, SSX8P, LMOD1, CDK18, CDCA8, KRR1,
NOL11, C5orf24, SYTL4, CSNK1E, DDX47, KPNA7, SRBD1, FABP5P11, MPHOSPH10, WDR36, PLCD3, ASRGL1, PHLDB2, ABCC1, RPS19BP1, ACYP1, GCLC, PBX1, NOL6, RBMX2, IMP4, XXYLT1, FNDC3A, TSEN34, PES1,
UTP14A, RPAP1, GTF2F2, SPN, MED6, CDKAL1, NUP88, PIK3R1, FADS1, SERPINB6, YEATS2, MRTO4, NOL7, INTS3, NOC2L, ATAD3B, RAB32, MYO1E, HERC4, MTFP1, CDC23, POLR1A, PIK3C2A, PHLPP1, DCUN1D5,
ARAP1, LGALSL, NAA25, MDC1, AURKA, OSBPL9, FOXRED1, RBMXL1, RBM15, CNOT7, CHORDC1, GTF3C5, PIK3R2, MMP14, UTP3, EXOSC1, SELENOF, ERC1, LYAR, WDR12, PDCD11, ERO1B, CCDC167

Gene set: MDA-MB-175-VII
cell line derived from Breast Carcinoma Metastasis (Cell Model Passports, SIDM00633)
Link: https://cellmodelpassports.sanger.ac.uk/passports/SIDM00633
